long-chain fatty acid biosynthetic process (GO:0042759)
Drosophila melanogaster, FlyEnrichr library GO Biological Process GeneRIF Predicted zscore

Set type: genes predicted for the term from their co-expression with genes already linked to it

Genes (88):
ACC Acer Acsl Adh AkhR Alas Aldh Amph anchor apolpp Apoltp betaTub97EF bgm CG6178 CLIP-190 cry CrzR D2hgdh speck daw Desat1 Dif DNaseII dsb eas
Eno fbl Fmo-2 fon foxo Gba1b Gk1 GNBP3 Gnmt Gpdh1 Gpo1 HDAC6 Idgf2 Idgf4 Idh if Indy Iris Irk2 Lip4 Lpin LpR1 LpR2 Lsd-1 ltl
mAcon1 Marf Men Mfe2 Mhcl mino Mlp84B modSP mxt nec Nep4 Nha2 Oda Pdh PGRP-LC Pink1 PKD pug pyd3 Rim2 sals Sap-r Sesn SPE Spn42Dd
svp t Tg Thor tim tn Tps1 Treh tsl v Wdr62 whd Zasp66
